NF2-related schwannomatosis
Homo sapiens, GenCC gene-disease validity submissions

Identifier: MONDO:0007039

Genes (1):
- NF2 (NF2, moesin-ezrin-radixin like (MERLIN) tumor suppressor): definitive (autosomal dominant, Ambry Genetics); definitive (autosomal dominant, ClinGen) PMID:7795605 PMID:7913580; strong (autosomal dominant, Labcorp Genetics (formerly Invitae)) PMID:9643284 PMID:16983642; supportive (autosomal dominant, Orphanet) PMID:20301380; 1 more
